Gene list: KNS-62
Species: Homo sapiens
Database: Harmonizome dataset GDSC Cell Line Gene Expression Profiles
Set type: cell line
Association: gene-cell line associations by differential expression of gene across cell lines
Measurement: gene expression by microarray

High expression (40):
- CH25H (cholesterol 25-hydroxylase)
- AVEN (apoptosis and caspase activation inhibitor)
- POLR3B (RNA polymerase III subunit B)
- PLLP (plasmolipin)
- CALML3 (calmodulin like 3)
- CDH6 (cadherin 6)
- NGFR (nerve growth factor receptor)
- FEZ1 (fasciculation and elongation protein zeta 1)
- BAG3 (BAG cochaperone 3)
- CRELD2 (CRELD disulfide isomerase 2)
- PCDH7 (protocadherin 7)
- MED24 (mediator complex subunit 24)
- DDR1 (discoidin domain receptor tyrosine kinase 1)
- RYR1 (ryanodine receptor 1)
- AHCY (adenosylhomocysteinase)
- DIAPH2-AS1 (DIAPH2 antisense RNA 1)
- EYA2 (EYA transcriptional coactivator and phosphatase 2)
- TYW1 (tRNA-yW synthesizing protein 1 homolog)
- BLCAP (BLCAP apoptosis inducing factor)
- EMG1 (EMG1 N1-specific pseudouridine methyltransferase)
- UCHL3 (ubiquitin C-terminal hydrolase L3)
- CELSR1 (cadherin EGF LAG seven-pass G-type receptor 1)
- ABCC5 (ATP binding cassette subfamily C member 5)
- MCCC1 (methylcrotonyl-CoA carboxylase subunit 1)
- ALG5 (ALG5 dolichyl-phosphate beta-glucosyltransferase)
- PSMF1 (proteasome inhibitor subunit 1)
- PARL (presenilin associated rhomboid like)
- STN1 (STN1 subunit of CST complex)
- LAMP3 (lysosome associated membrane protein 3)
- BCL7B (BAF chromatin remodeling complex subunit BCL7B)
- DYNLL1 (dynein light chain LC8-type 1)
- MAPK12 (mitogen-activated protein kinase 12)
- MTERF1 (mitochondrial transcription termination factor 1)
- GLUD1 (glutamate dehydrogenase 1)
- ABO (ABO, alpha 1-3-N-acetylgalactosaminyltransferase and alpha 1-3-galactosyltransferase)
- EDNRA (endothelin receptor type A)
- PDIA3 (protein disulfide isomerase family A member 3)
- ERO1A (endoplasmic reticulum oxidoreductase 1 alpha)
- TMC7 (transmembrane channel like 7)
- TMEM9B (TMEM9 domain family member B)

Low expression (492):
SIRT4, PDE12, ZNF350, PON1, ZNF345, JAK3, SLC3A1, KMT2D, KCNH6, GPC5, AQP1, PCDHB17P, AKAP3, HPN, HMGN4, CD34, CSF2, SPINK1, AIF1, CCDC93, LRPAP1, CFAP74, IFNA7, CPN1, GFPT2,
ITIH4, PSPN, NDP, UIMC1, STX18, ITGAM, BTN2A1, PCDHA9, BMPER, ZNF702P, CYP3A4, ADAMTS9, APOBEC1, STMN3, FNDC8, ZEB1, SERPINA7, KIR2DL1, HTT, MECP2, TRIM27, MEF2B, MS4A1, DNAI4, RGS4,
FCGR2C, CD101, CYP7A1, HOXA4, GH1, PCDHB6, ADRA1B, ADAM29, ARID5A, GLRX3, SLC6A12, SLN, SDS, DNAI1, H4C13, IGHV1-69, ELANE, NXF3, EPB41L3, ADIPOQ, OR2H1, SELP, ZNF674, FLJ11710, ACTL6B,
HOXA5, OR7C2, OR10J1, ADD1, KCNIP1, LRRC36, KIF25, HS3ST2, MST1L, FCGRT, NGF, GUCA2B, GPR25, KIAA0232, CD79A, COL19A1, LY6G6D, MYOZ3, TLR4, FOXB1, HIGD1B, SCG5, CLEC2D, GBA3, DAPK1,
NME4, SCNN1D, FRZB, MADCAM1, KLK7, SIX6, RPP21, PCDHB11, FPR3, AKR7A3, RNASE1, DDX3Y, PTEN, CSF3R, ARF1P1, NCR2, EMCN, FOLR3, IL2RB, KRT20, SGSM3, SHOX, EVI2A, ANXA13, OR3A2,
EFHC2, NCR1, ZNF611, GLYAT, LGALS14, OR7E19P, ZNF550, CYP2A7P1, SERPINI2, ACHE, CCDC14, LBP, ZKSCAN8, TRIM9, SYN1, RARRES2, INE1, GPR18, FAM30A, FOLH1B, ZP2, GNA14, HRC, PTGER3, ADH6,
KIR2DL5A, TAS2R8, SOAT2, ATP8B3, MCHR1, LGSN, TREML2, FBLN5, KLHL24, NME5, ZFR2, LINC00652, CASQ1, ART4, FGFR1, UPB1, PRSS1, TBC1D22B, NME8, PRO2964, HK3, KIF5A, ESRRB, KRT84, GRID2,
SSTR3, DIRAS2, TMPRSS3, TULP1, COL4A3, GLP2R, TRPC3, SLC38A3, ZNF224, GRP, PDE6H, CHRNA4, GML, MAN2A2, ANXA2P1, ZNF529, GALNT8, TEC, ZNF236, PDZK1, MTMR8, NINJ2, RBM17, RECQL5, SYT11,
MEP1A, BPHL, TRGV5, SCRG1, LGI2, RANBP9, IQCH, MTMR3, GRM4, ADH1B, NPTX2, IL5RA, PDCD1, PPP1R11, ZFAND3, RXRG, TPH1, MGAT3, AKAP6, IER3IP1, MEP1B, ZBTB32, RASL11B, EPS8L3, ZNF93,
HOXD3, NTNG1, HSPB7, SPON2, ABCG5, TEK, TENM2, VNN3P, ITPR2, FHL1, PHYHIP, MYOM1, TTR, FUT7, ACTN2, TSPO2, IL33R, JPH3, SLC35D1, MS4A2, HBZ, FXYD1, CFI, GFI1B, AANAT,
CD180, ERC1, DDX4, KLKB1, REC8, PROP1, LGALS13, ROBO4, BRD8, SPO11, SLCO2B1, SCG3, S1PR4, VIL1, COL4A4, FLJ20712, ZPBP, KIR3DX1, GPR12, RSBN1, MAGEC2, GARRE1, TRIM58, YBX2, CRNN,
GPR132, GSTM1, FSHR, CTBP1, DRC11, PRODH2, OR3A1, ANKS1B, TRIM17, ABCA6, ROM1, GPR45, GNGT2, ZNF614, DUSP13B, ABCB1, POPDC2, PNOC, IL37, APOC2, GYS2, CRISP1, LZTR1, BBOX1, CDKN2B,
PLXNC1, ARPP21, RDH8, PDE1A, SLC30A10, TECTA, DPF3, PPP2R5D, NFX1, NFE2, THRA, KLRC3, ITGB1BP2, PBLD, SLC66A3, EMID1, CLCA3P, NCOA1, HSD11B1, KCNE5, PHF1, ZSCAN18, OR5I1, ODAM, REN,
CTSW, CMTR1, CYP11B1, CYP46A1, ALAS2, DNTT, MAT1A, ZBTB7C, SLC24A2, UBASH3A, RUNX1T1, PDGFRB, HTN1, MAGEA11, ABLIM2, CST7, SOX1, CD93, MLANA, PINK1, YIPF1, ITGA7, SLC2A4, EXOC2, H4C4,
PAH, SLC45A2, GATA4, NHERF4, INPP5E, SLC22A8, RAB33A, KCNA1, CA5A, ZKSCAN3, CHIT1, PDE6A, CAPN5, CXCR4, FXYD6, GRK1, PPP1R3A, OPN1SW, DNAH3, TNFSF8, MYO1A, MAGEA8, GSTA1, MUC16, GDF5,
C3AR1, SPON1, ZNF354A, CD8A, ANKRD36B, CILP, SEPTIN6, CD5L, PPY2P, RLBP1, SLC30A3, CA4, CDH22, KNG1, MAK, NELFA, ALDH8A1, AHSP, LOC650293, OPCML, TCL1B, MYBPC1, IDO1, CDH7, CNKSR2,
HDAC6, ZNF506, HOXD12, OFD1, CA7, RSAD2, CRLF1, TDRD12, SP140, ELAC1, PDCL, TPSAB1, ALX4, ZNF204P, DLG4, E2F3, HGF, SLCO1B1, PDYN, CKM, SIRPG, LHX5, NFKBIE, MVB12B, HARS2,
GABRQ, ZNF43, ZFP2, ZKSCAN4, BLK, CAMK2D, MAN2B1, ZNF136, SERPINA4, SMR3B, CHRM4, FSCN2, CACNA1A, CPNE6, PLEKHA4, CCR1, FBXW11, POMT1, ATP10A, SLC2A11, MEOX2, MXD4, BTN2A2, GCC2, GIMAP6,
KRT34, BATF, SERPINB10, LIN37, GSTM2, DCHS2, FGF9, RET, PDCD1LG2, NAV1, ZNF613, CAPN11, RFX1, KCNQ4, P3H1, CXCL12, ABT1, RNASE3, KDM3B, NSD2, BRINP2, CRX, TCTA, MC3R, CCR10,
SUGP2, TRAF3IP3, RABEP2, DRD4, RAB28, HOXD10, ZNF432, SERPING1, ASCL1, NPY2R, ZNF91, ALPP, APC2, GNAT1, MYH11, CRYZL1, SEC14L3
